TRdm lineage neuron
Drosophila melanogaster, Alliance of Genome Resources curated wild-type expression

Any neuron (FBbt:00005106) that develops from some neuroblast TRdm (FBbt:00100572).

Identifier: FBbt:00100671
Synonyms: TRdm lineage neuron
Parent terms: is a anterior ectoderm derivative; is a CNS neuron

Genes expressed here (1):
- sim (single-minded): (third instar larval stage, in situ reporter) PMID:21945234; (third instar larval stage, immunohistochemistry) PMID:21945234; 2 more
